NEK6 (NIMA related kinase 6)
Homo sapiens, KEA3, STRING.bind library

Content: physical partners from STRING

Interacting proteins (31):
- ALS2 (alsin Rho guanine nucleotide exchange factor ALS2)
- NEK8 (NIMA related kinase 8)
- RCBTB2 (RCC1 and BTB domain containing protein 2)
- ANAPC1 (anaphase promoting complex subunit 1)
- STKLD1 (serine/threonine kinase like domain containing 1)
- NEK11 (NIMA related kinase 11)
- RPGR (retinitis pigmentosa GTPase regulator)
- WDR31 (WD repeat domain 31)
- NEK4 (NIMA related kinase 4)
- NEK3 (NIMA related kinase 3)
- RCC1 (regulator of chromosome condensation 1)
- NEK10 (NIMA related kinase 10)
- TRIP4 (thyroid hormone receptor interactor 4)
- ARHGAP33 (Rho GTPase activating protein 33)
- SERGEF (secretion regulating guanine nucleotide exchange factor)
- MAD2L1 (mitotic arrest deficient 2 like 1)
- RCC1L (RCC1 like)
- HERC2 (HECT and RLD domain containing E3 ubiquitin protein ligase 2)
- RCCD1 (RCC1 domain containing 1)
- NEK1 (NIMA related kinase 1)
- RACK1 (receptor for activated C kinase 1)
- DNAJC2 (DnaJ heat shock protein family (Hsp40) member C2)
- RCBTB1 (RCC1 and BTB domain containing protein 1)
- CDC27 (cell division cycle 27)
- NEK5 (NIMA related kinase 5)
- HECTD4 (HECT domain E3 ubiquitin protein ligase 4)
- HERC1 (HECT and RLD domain containing E3 ubiquitin protein ligase family member 1)
- DNAJC1 (DnaJ heat shock protein family (Hsp40) member C1)
- STAT3 (signal transducer and activator of transcription 3)
- ZZEF1 (zinc finger ZZ-type and EF-hand domain containing 1)
- NEK9 (NIMA related kinase 9)
